Organism: Homo sapiens
Source: Probes & Drugs

Targets (14):
- CYP2D6 (cytochrome P450 family 2 subfamily D member 6 (gene/pseudogene)): biochemical pActivity 5.1
- CHRM1 (cholinergic receptor muscarinic 1): biochemical pActivity 5.25
- ADRA1A (adrenoceptor alpha 1A): biochemical pActivity 6.31
- CYP2C9 (cytochrome P450 family 2 subfamily C member 9): biochemical pActivity 6.2
- CYP3A4 (cytochrome P450 family 3 subfamily A member 4): biochemical pActivity 6.5
- FTL (ferritin light chain): biochemical pActivity 4.45
- ALDH1A1 (aldehyde dehydrogenase 1 family member A1): biochemical pActivity 4.5
- AMPC: biochemical pActivity 4.25
- NFO: biochemical pActivity 4.4
- BLM (BLM RecQ like helicase): biochemical pActivity 8.49
- PMP22 (peripheral myelin protein 22): biochemical pActivity 4.07
- CYP1A2 (cytochrome P450 family 1 subfamily A member 2): biochemical pActivity 6.5
- NFKB1 (nuclear factor kappa B subunit 1): biochemical pActivity 5.2
- CYP2C19 (cytochrome P450 family 2 subfamily C member 19): biochemical pActivity 8.1

Compound: A-315456
